microRNA set: GO0035253 ciliary rootlet
Species: Homo sapiens
Database: miEAA, miRWalk GO mature

microRNAs (20):
hsa-miR-192-5p hsa-miR-215-5p hsa-miR-34a-5p hsa-miR-222-3p hsa-miR-128-3p hsa-miR-92a-3p hsa-miR-197-3p hsa-miR-30c-5p hsa-miR-331-3p hsa-miR-1-3p hsa-miR-484 hsa-miR-155-5p hsa-miR-16-5p hsa-miR-186-5p hsa-miR-106b-5p hsa-miR-30a-5p hsa-miR-183-5p hsa-miR-103a-3p hsa-miR-17-5p hsa-miR-562
